# Olfactory tubercle, molecular layer

Organism: Mus musculus
Source: Enrichr library Allen Brain Atlas
Set type: genes expressed above or below the brain average in a brain structure
Resource: http://www.brain-map.org/

Up-regulated or higher (301):
Aadac, Abcc6, Abcg2, Accs, Acvr2b, Acy1, Adcy4, Adcy5, Adora2a, Adra2c, Ankrd60, Apol6, Aqp7, Arg2, Arhgap10, Arl11, Arl13b, Avil, B3gnt2, Bcl9l, Bcr, Bik, Btg3, C10ORF10, C12ORF50,
C16ORF95, C1qtnf7, C6ORF165, C6ORF211, Calr3, Capn9, Cav1, Cbr3, Cckar, Ccm2, Ccnb1, Ccrl2, Cd3d, Cd96, Cdc42ep3, Cdc42ep5, Cdhr3, Cdk19, Cdk20, Ces5a, Chmp1b, Chn2, Chpt1, Chrm4, Cldn10,
Clhc1, Clip4, Cnga1, Col5a2, Commd1, Cox15, Crabp2, Crisp2, Cryba1, Crybg3, Cyp26a1, CYP3A7, D2hgdh, Dek, Dhx40, Dmbt1, Dmrt1, Dmrtb1, Dnmbp, Dolpp1, Drd1, Drd2, Drd3, Duoxa1, E2f2,
Ears2, Ebf4, Efhc1, Efhc2, Epor, Eppin, Epx, Ercc8, Erlin1, F2, Fasl, Fastkd5, Fbxo32, Fbxo48, Fbxo8, Filip1, Flrt3, Foxl1, Fras1, Fxyd4, G3bp1, Garin1b, Gcnt3, Gmeb2, Gnal,
Gnb5, Gng7, Gnrh1, Gp9, Gpbar1, Gpr149, Gpr26, Gpr6, Gpr83, Gpr88, Gprin3, Grap2, Gsg1l, Guca1a, Gucy1a1, Gucy2d, Hand1, Haus4, Hfm1, Hhipl1, Hoxd3, Hscb, Hsd3b1, Hsd3b7, Htr1b,
Htr5a, Il13ra1, Il17b, Il17f, Il20, Il2rg, Il5ra, Impa2, Irak3, Isl1, Itga5, Itgb8, Ivns1abp, Kcna5, Kcne4, Kcnip2, Kcnj4, Kcnk2, Kif18a, Klhl10, Kprp, Krt14, Lenep, Lingo3, Lipi,
Lipt1, Lmo1, LOC101929327, Lrrk2, Lrrtm3, Lysmd3, Mageb16, Magt1, Mchr1, Mcm4, Mep1a, Mepe, MGC50722, Mst1r, Mthfd2, Myo1b, Nab2, Nanp, Nek5, Neu4, Nlrp9b, Nr0b1, Nr2c2ap, Nrp2, Nts,
Nup43, Nupr1, Oprk1, Or10p1, OR5J2, Osbpl8, Otof, Padi4, Papolb, Pard3, Pbld1, Pcdha6, Pcdhga7, Pde10a, Pde6a, Pde7b, Pde8b, Pdia5, Pdyn, Pebp4, Peli1, Penk, Per2, Pgm3, Pik3c2b,
Pkhd1, Plac1, Pou2af1, Pou3f4, Ppil3, Ppp1r2, Ppp1r7, Ppp2r2a, Prr15l, Prss46, Psapl1, Pts, Pttg1ip, Pwp1, Ralgps2, Rarb, Rasd2, Rasgrp2, Rgs20, Rgs9, Ric8b, Riok1, Rnasel, Rnpepl1, Robo1,
Rps6ka5, Rrad, Rragd, Rubcnl, Rxrg, Scgb3a2, Sectm1b, Sele, Sell, Sema5b, Serpina9, Sertad2, Sertad4, Wbp4, Sh3rf2, Shq1, Slc12a1, Slc17a2, Slc1a7, Slc22a1, Slc22a12, SLC22A24, Slc22a3, Slc25a24, Slc25a32,
Slc26a5, Slc43a1, Slc4a11, Smg5, Smurf2, Smyd1, Smyd3, Smyd5, Snip1, Sntg2, Snx11, Snx25, Spata13, Spats1, Speg, Spry2, Stil, Strn, Stx11, Sytl5, Tac1, Tacr1, Tbc1d16, Tbc1d30, Tbc1d8,
Tcf15, Tcf21, Tmcc3, Tmem125, Tmem213, Tmtc1, Tmtc2, Tomm70a, Trib3, Trps1, Uhrf1, Upb1, Ust, Utrn, Vil1, Vrk2, Vwa5a, Wdpcp, Wfs1, Wnt2, Ybx1, Zbed3, Zbtb8os, Zfp217, Zfp516,
Zswim6

Down-regulated or lower (300):
Thy1, Kcnc2, Vapb, Ywhah, Odf2, Mta3, Anln, Wdr1, Birc6, Psmd7, Kif5a, Ctbp1, Flt3, Slc8a1, Nckipsd, Cnnm2, Tcea2, Flt1, Mtrr, Cd82, Rabac1, Bend6, Sparcl1, Pfdn2, Klhdc2,
Tmt1a, Cadm3, Peg3, Fasn, Mtss2, Ano10, Cct2, Agpat4, Kcna2, Mrpl39, Pex5l, Pcdhgc4, Wscd1, Zfp512, Naxe, Rimklb, Frmd4a, Prdx1, Nap1l4, Npas1, Rnf6, Maea, Polr2a, Crkl, Clk3,
Acsl5, Efna5, Fxyd7, Iqsec1, Wnt9a, Uqcr11, Lamp1, Stard4, Des, Hsp90b1, Rgs5, Pa2g4, Sqle, Ehmt2, Lsamp, Psmb7, Hectd2, Ankrd24, Sfn, Stam, Slc35b1, Psma5, Eogt, Actr10, Slc7a5,
Rere, Dtx1, Pdgfra, Nefh, Cct6a, Cr1l, Acsl6, Ift81, Grik1, Atp6v1g2, Podxl2, Kif7, Cfdp1, Scg3, Nalf1, Rragc, Csf1, C2ORF72, Ankrd13d, Clu, Cct7, Kansl3, Ubfd1, Iqgap1, Prox1,
Flnb, Pgk1, Hes7, Clcn6, Trpc4ap, Tecr, Sirt2, Zmat2, Tfam, Klhdc10, Plp1, Slc26a7, Gdi1, Atp8a2, Glb1, Rwdd2a, Tbkbp1, TUBA3E, Ywhaq, Atp13a2, Haghl, Lynx1, L1cam, Plekhb2, Dmac2l,
Gprc5b, Surf1, Pdcd6ip, Map2k6, Trim3, Tnrc6a, P4hb, CTSV, Npdc1, Apaf1, Ctps1, Rpl28, Sema4g, Pcyox1, Synj1, Cd81, Aldob, Atp1b2, Ring1, Col4a1, Tulp4, Eef2, G6pc3, Aifm3, Scarb2,
Omg, Rab31, B3GNT1, App, Cib2, Tmem242, Nme2, Pop4, Resp18, Snx14, Ctsd, Gga3, Cdh22, Nap1l3, Lmo4, Pgm2l1, Dusp10, Tubb2b, Map4k2, Rit2, Htra2, Prepl, C5ORF51, Cct8, Alg2,
Rpl26, Mastl, Oat, Adipor2, Arhgap44, Ugdh, Hk1, Lamtor2, Ltn1, Glrb, Elovl6, Kif5c, Vwa5b2, Kndc1, Enpp2, Stk25, Tpt1, Gabrg2, Setd5, Selenop, Kctd3, Fbxl5, Psmc1, Cct4, Clasp1,
Smad7, Zbtb4, Calb2, Aldh7a1, Dstn, Tubb2a, Gria4, Ptdss1, Wsb1, Mmaa, Fnbp1, Pgap4, Khdrbs2, Fez1, Ncald, Emb, Stmn2, Tspan6, Usp22, Smyd2, Uhmk1, Cops6, Caskin1, Rps8, Ess2,
Sin3b, Gnas, Pnkd, Zmat4, Dock9, Mapk11, KIAA0930, Nars1, Pygb, ZNF398, Insig1, Wdfy3, Sptlc2, Gprasp1, Aatk, Hes3, Taf1, Lmtk3, Mast1, Spns2, Daam2, Synj2, Dip2a, Fam149a, Krt26,
Glul, Ndufs8, Acot13, Acad9, Tspan3, Scnm1, Gas6, Gcn1, Bcat1, Optn, Hspd1, Polr2m, Itpk1, Adprh, Dnajc6, Ntf5, Ncs1, Tmem145, Hspa8, C16ORF58, Itsn1, Atp6v1a, TAZ, Bcap31, Plcl1,
Tmem59l, Cacna1g, Abhd8, Slc35e3, Lgmn, Fgfr3, Apba1, Ubr4, Fkbp4, Eml2, Olig1, Nmnat2, Dgkq, Ppm1a, Mpdz, Clk1, Prep, Jam3, Abca2, Chgb, Ate1, Ptges3, Capns1, Ly6e, Hes6
